Gap junction assembly
Rattus norvegicus, Reactome, Enrichment Map gene sets

Identifier: R-RNO-190861.1
Note: members projected from human orthologs

Genes (17):
- Gja1 (gap junction protein, alpha 1)
- Gja10 (gap junction protein, alpha 10)
- Gja3 (gap junction protein, alpha 3)
- Gja4 (gap junction protein, alpha 4)
- Gja5 (gap junction protein, alpha 5)
- Gja8 (gap junction protein, alpha 8)
- Gjb1 (gap junction protein, beta 1)
- Gjb2 (gap junction protein, beta 2)
- Gjb3 (gap junction protein, beta 3)
- Gjb4 (gap junction protein, beta 4)
- Gjb5 (gap junction protein, beta 5)
- Gjb6 (gap junction protein, beta 6)
- Gjc1 (gap junction protein, gamma 1)
- Gjc2 (gap junction protein, gamma 2)
- Gjd2 (gap junction protein, delta 2)
- Gjd3 (gap junction protein, delta 3)
- Gjd4 (gap junction protein, delta 4)
